Organism: Caenorhabditis elegans
Source: Gene Ontology annotations
Aspect: biological process
Evidence codes: IEA electronic annotation

Genes annotated directly (1):
- jnk-1 (Stress-activated protein kinase jnk-1): involved in, IEA

Further genes annotated to more specific terms (31):
ima-3, svh-11, Y47G6A.5, vhp-1, fsn-1, mcu-1, ets-4, faah-1, shc-1, pxn-2, mkk-4, ddr-2, tpa-1, rpm-1, dlk-1, pat-3, ddr-1, mak-2, tns-1, sqv-3, egl-8, goa-1, mek-1, emb-9, pmk-3,
ndk-1, phip-1, svh-2, efa-6, mlk-1, cebp-1

GO term: regulation of response to wounding
Any process that modulates the frequency, rate or extent of response to wounding.
Identifier: GO:1903034
Synonyms: regulation of physiological response to wounding
Parent terms: is a regulation of response to stress
Regulates: regulates response to wounding
Child terms with annotated genes: regulation of axon regeneration (31); regulation of wound healing (1); negative regulation of response to wounding (8); positive regulation of response to wounding (23)
